Set: SUPM2 HAEMATOPOIETIC AND LYMPHOID TISSUE
Species: Homo sapiens
Database: Enrichr library Cancer Cell Line Encyclopedia
Set type: genes highly expressed in a cancer cell line relative to other lines
Resource: https://portals.broadinstitute.org/ccle/home

Genes (331):
A1BG, CCDC169, OR10H1, LOC100506790, ALDH8A1, LOC100129195, LOC100506553, CEP120, NOD2, CMAHP, FAM50B, CD2, MYADML2, C9orf72, MYORG, HLA-DPB1, LOC100507419, RAB33A, FLYWCH1, LOC100507331, PGS1, NMUR1, LOC100505500, ZBTB43, SNRNP48,
CD226, LINC00184, GZMB, LOC100507594, ZBTB20-AS1, LOC127841, SMYD2, LOC100507630, SHOC1, ZFP42, RNF213, CLCA3P, CCDC152, LINC01588, VAMP4, LOC340107, CCL27, NAPSA, MEP1B, LOC100506189, LOC286002, GYS2, FAM161B, ASCC3, CCDC85A,
ROR2, UPK1B, SEC31B, TAC4, LOC100506418, LINC02907, ZBED2, KIF21B, GRIK4, KLKB1, USH2A, GPR84, KCNA10, TRAF3IP3, LOC643733, POM121L9P, HLA-DRB6, SLC22A1, TMEM132D, ENKUR, TIGD4, HUS1B, PPM1N, HCG27, PRF1,
LY86-AS1, IL26, MARCHF1, KLHL1, EOMES, MATN1, CRADD, BATF3, HMHB1, CYTIP, EXOC2, TEX19, PGPEP1, OR2F1, RCAN2, SP140, LOC100130452, PWRN1, SLC5A7, TPPP2, SNORD8, USP32, FYCO1, F13B, C1QC,
TDRD9, MMP20, HCST, CSMD2, SERPINA1, LOC100506834, POC1B, LPAL2, SNORA74A, LINC00290, LINC00520, PPP1R15B, MIR29C, PDCL2, GPR183, RAET1E, TEX13A, ALK, TNFRSF8, TNXB, JAK3, G0S2, NAPSB, IL18RAP, THPO,
TENM1, MYBPC2, NYAP2, CFI, HCG26, PREX1, LILRA4, GBP2, LOC100505876, DSPP, FIGLA, PDE4D, IL2RB, LOC100130548, ATP6V0A4, OLAH, LOC100288123, TTC39B, KLHL6, IL17F, MDM2, ALLC, STRIP2, MYO1G, TEX29,
SLC26A4, DICER1-AS1, KLHL12, STX11, GARIN4, ABCC9, LEMD1, IL31RA, LOC100506791, ANO3, WWTR1-AS1, XAGE3, CLEC4F, INSL3, DMRT1, IL23R, LOC100130111, ENPP7, DAPP1, SYTL3, WAS, IPCEF1, LOC100507390, AMER2, FUT5,
MED7, GPLD1, LOC100507364, EXOC8, NSL1, CHCT1, SPATA41, TARS3, CACNA1S, LOC100505983, LOC100289230, ACOT12, MAP3K20-AS1, TEX11, GPR68, SCT, ADIG, RORA, SPAG8, ELK4, TM6SF1, TMPRSS3, EGFEM1P, MGC12916, ADIPOR1,
LOC100506769, SEC24A, F5, LRG1, RAB29, S1PR1, TMEM260, TMC1, IL1R2, GOT1L1, GCNA, CELA3B, LOC100128590, YOD1, ERI1, SLA, ZC3H11A, TRPM8, SLC17A2, TRDN, RYR2, SOFU1, LOC284632, LOC647323, TKTL2,
FSTL5, CSF1R, ZBTB46, CCDC125, ITK, CFAP100, LOC100505908, CD3D, PALM2AKAP2, KIRREL2, AIM2, KIF20B, C1orf94, GLP1R, C14orf180, CCDC185, ART3, ALB, TTC29, GRM1, SRD5A3, LOC731424, GPR65, BLTP3B, LOC100505659,
PODNL1, LOC286114, TRIM51, MTR, PATE1, IFNL1, SMG7-AS1, MORN1, LOC100505835, TTBK2, TTN, ERC2-IT1, LOC100507389, LRTM2, SPATA1, RUBCNL, GIPC3, LOC284561, ABCA13, TRAV13-2, ACP4, POU3F4, LOC284080, RORC, TSHZ2,
HAVCR2, ARL8A, FAM47A, RBFOX3, ERC2, GJD2, LOC100129104, ANGEL2, LOC100506546, ZBTB37, CXCL11, DOK5, LOC100507146, ZNF182, ANKRD22, TMPRSS11E, CASC15, GPRIN3, DNAJC6, ALPK1, ZBTB32, NLRC4, LOC151484, DESI2, GLB1L3,
CFAP53, TENT5C, LOC100652798, CFAP95, PSTPIP1, FAM238C, NDST2, LOC100506229, CHRD, TMPRSS11D, ADAMTS17, LOC100131283, RBBP5, CACNA2D3, SAXO1, COL4A3, IL2RA, GSC, SNTG1, DAOA, RHOXF1, OTOGL, BASP1-AS1, JAKMIP1, TRPC3,
GPR132, GALNT9, INTS7, MKRN7P, IL10, TPRG1
